# FARNESYL DIPHOSPHATE

Organism: Homo sapiens
Source: DGIdb

Targets (5):
- LPAR2 (lysophosphatidic acid receptor 2): agonist; GuideToPharmacology
- LPAR3 (lysophosphatidic acid receptor 3): inhibitor; GuideToPharmacology
- LPAR4 (lysophosphatidic acid receptor 4): inhibitor; GuideToPharmacology
- LPAR5 (lysophosphatidic acid receptor 5): agonist; GuideToPharmacology
- MVK (mevalonate kinase): inhibitor; GuideToPharmacology
